# Nuclear receptors

Organism: Homo sapiens
Source: Human Protein Atlas

Genes (49):
- AR (androgen receptor)
- DLGAP2 (DLG associated protein 2)
- ESR1 (estrogen receptor 1)
- ESR2 (estrogen receptor 2)
- ESRRA (estrogen related receptor alpha)
- ESRRB (estrogen related receptor beta)
- ESRRG (estrogen related receptor gamma)
- HNF4A (hepatocyte nuclear factor 4 alpha)
- HNF4G (hepatocyte nuclear factor 4 gamma)
- NR0B1 (nuclear receptor subfamily 0 group B member 1)
- NR0B2 (nuclear receptor subfamily 0 group B member 2)
- NR1D1 (nuclear receptor subfamily 1 group D member 1)
- NR1D2 (nuclear receptor subfamily 1 group D member 2)
- NR1H2 (nuclear receptor subfamily 1 group H member 2)
- NR1H3 (nuclear receptor subfamily 1 group H member 3)
- NR1H4 (nuclear receptor subfamily 1 group H member 4)
- NR1I2 (nuclear receptor subfamily 1 group I member 2)
- NR1I3 (nuclear receptor subfamily 1 group I member 3)
- NR2C1 (nuclear receptor subfamily 2 group C member 1)
- NR2C2 (nuclear receptor subfamily 2 group C member 2)
- NR2E1 (nuclear receptor subfamily 2 group E member 1)
- NR2E3 (nuclear receptor subfamily 2 group E member 3)
- NR2F1 (nuclear receptor subfamily 2 group F member 1)
- NR2F2 (nuclear receptor subfamily 2 group F member 2)
- NR2F6 (nuclear receptor subfamily 2 group F member 6)
- NR3C1 (nuclear receptor subfamily 3 group C member 1)
- NR3C2 (nuclear receptor subfamily 3 group C member 2)
- NR4A1 (nuclear receptor subfamily 4 group A member 1)
- NR4A2 (nuclear receptor subfamily 4 group A member 2)
- NR4A3 (nuclear receptor subfamily 4 group A member 3)
- NR5A1 (nuclear receptor subfamily 5 group A member 1)
- NR5A2 (nuclear receptor subfamily 5 group A member 2)
- NR6A1 (nuclear receptor subfamily 6 group A member 1)
- PGR (progesterone receptor)
- PPARA (peroxisome proliferator activated receptor alpha)
- PPARD (peroxisome proliferator activated receptor delta)
- PPARG (peroxisome proliferator activated receptor gamma)
- RARA (retinoic acid receptor alpha)
- RARB (retinoic acid receptor beta)
- RARG (retinoic acid receptor gamma)
- RORA (RAR related orphan receptor A)
- RORB (RAR related orphan receptor B)
- RORC (RAR related orphan receptor C)
- RXRA (retinoid X receptor alpha)
- RXRB (retinoid X receptor beta)
- RXRG (retinoid X receptor gamma)
- THRA (thyroid hormone receptor alpha)
- THRB (thyroid hormone receptor beta)
- VDR (vitamin D receptor)
